Organism: Mus musculus
Source: MSigDB 2026.2.Mm, GO cellular component

Members (105):
Rho Cnga3 Pdc Rpgr Hnf1a Cngb3 Pde6d Ocrl Lyar Gnb1 Ank3 Grk1 Inha Opn3 Abca4 Rp1l1 Pex6 Gnat1 Mdm1 Cep290 Prph Kifap3 Cnga1 Ccdc66 Rd3
Stx3 Opn1mw Crb1 Gucy2e Slc24a2 Tmem237 Pde6a Prph2 Rom1 Ptprk Atp1a4 Slc24a4 Cep250 Rgs9 Mertk Gnat2 Cngb1 Pde6b Myo3b Bsg Pcdh15 Gucy2f Wdr19 Cerkl Slc24a1
Rcvrn Guca1b Gnat3 Opn1sw Magi2 Iqcb1 Pde6c Arr3 Myo5a Pip4k2a Ptgs1 Prcd Cfap410 Kif17 Bbs4 Nup42 Ift20 Map1b Gnb5 Myrip Pde6g Cdhr1 Rapgef4 Prkca Myo7a
Pcare Mak Map1a Plekhb1 Ift140 Ahi1 Cacna1f Shank2 Gngt1 Tulp1 Guca1a Cib2 Sag Vcan Rab27a Prom1 Bbs7 Rgs9bp Pcdhb16 Opn5 Gngt2 Pde6h Rp1 Impg1 Phlpp2
Sptbn5 Nxnl1 Spata7 Ush1c Gnb3

Gene set: GOCC_PHOTORECEPTOR_OUTER_SEGMENT
photoreceptor outer segment
Exact source: GO:0001750
